Gene list: mRNA_EP400_22196727
Species: Homo sapiens
Database: Harmonizome dataset ESCAPE Omics Signatures of Genes and Proteins for Stem Cells
Study: PMID:22196727
Set type: PubMedID
Association: gene-PubMedID associations by PubMedID of publication reporting gene signature
Measurement: association by data aggregation

Positive association (230):
CEBPB, KMT2E, SFRP4, ZNF250, KLHDC2, GNPTAB, MID1IP1, DCLK2, TRIB3, SLC1A4, ZNF266, ZFP82, B4GALT2, VEGFB, PIMREG, CERS2, E2F7, NTMT1, ARID2, ARL10, ZNF473, MAPK3, THAP3, NAPRT, HPDL,
PCBP4, INPP5D, XPOT, TEX14, MAPK8IP2, LATS1, ENO3, BCDIN3D, CBX6, KLF7, CELSR1, PSMB10, SBF2, HIPK3, CLDN3, STC2, PPID, BBC3, UBL4A, MMP23B, CD68, CGREF1, RLBP1, NLRP6, B4GALNT4,
GSR, PRICKLE3, NUP210, SMURF1, TRPC2, SFMBT1, CCND1, SLC25A37, TEAD2, GNG3, UPK3BL1, NMT2, NKX6-3, NME4, TFDP1, ARID1B, GNE, PLP2, PRPS2, JRK, CA13, SOCS2, SHFL, DNAJC22, CLDN7,
ORAI3, KLHL42, MVP, GRB10, LRFN4, SPATS2, ARMCX4, ANKLE1, SPATS1, THPO, CFHR1, MIPOL1, RTN2, HOMEZ, SLC38A1, SASS6, ZNF274, NDUFAF3, SFXN1, GJB5, NFIC, NEURL2, RINL, GLS2, RAI1,
PPFIA4, ABHD14A, CRYZL1, IGSF23, CDK6, PRRT3, CHAC1, CASP2, MRPS2, SACK1H, BST2, GDF1, PIDD1, DIRAS1, EFEMP2, IRF2BP2, DIPK1B, DEF6, SYDE1, EPDR1, PPM1N, PROC, ODF2, CCDC137, ARHGAP23,
ARHGDIG, SFMBT2, ELAVL4, DNMBP, BCL7A, ACACB, TACC2, INHBE, TFAP2C, HSD17B1, ADPRH, TPM4, KCTD15, EGR1, ACAP1, MTCL2, EFS, PTBP2, PPARGC1B, NBN, TRIM35, PHLDA2, TMEM125, ZFP64, CNN2,
SLC4A7, F3, GLOD5, MAPK12, MUTYH, CDK17, NFX1, MYB, BAD, MLLT11, FBXL16, SLC25A39, FOXRED2, STEAP2, ARL8A, SGK2, PARP16, ESRRA, HERPUD1, BOK, KAZN, SIX5, PLA2G4B, BAG2, CTU1,
MTFP1, RPS6KA4, SLC26A11, LRRC8D, ERGIC1, C1orf198, CAMK2N2, ACSL5, MTA3, SLC6A9, STAT6, GPX7, ITPRIPL1, NUPR1, BSPRY, MED1, RTKN, KMT2D, GJB3, HAPSTR1, CCDC102A, MSL1, GDF15, NRBP2, MXD3,
STEAP1, LGALSL, PHGDH, ICAM4, KLF15, PDZD4, COMTD1, VWA3B, FHIP2A, LCK, HNF1A, CYB561, CMTM7, KNDC1, BAHCC1, ZNF704, LDHA, MAP3K12, DPYS, FKBP9, MARVELD2, GTSF1L, DMRT1, UAP1L1, IL4I1,
TOR4A, GLIPR2, LEFTY1, CAND2, RPRD2

Negative association (449):
STK31, GABRA1, ZNF296, ERCC4, UAP1, NEFL, DKK1, KDR, PDLIM3, CDKN1C, CAPN3, CUBN, RCSD1, P4HA2, PCDH10, MUC3A, APLP2, GULOP, COCH, ENPP1, ALOX12P2, DOCK9, CFAP161, SPINK2, ULK4,
CLU, LIN7A, SEMA7A, PRSS12, COX8C, CAB39, S100A14, ABCC3, PIGL, TEX101, IPMK, MYO1E, DGKK, CST7, CRYM, MRAS, NAGS, PCOLCE2, CAPN6, ZCWPW1, TSPAN1, HLA-E, PRND, TMEM64, TFCP2,
DOCK10, TNS1, EFHB, EIF5B, GLCCI1, CIDEA, SMURF2, RNF20, GLUL, IL33R, IER5, MYOT, PHACTR3, SP4, LONRF3, DEUP1, RASSF4, SYNE2, CYP2S1, CACNA1S, UNC45B, SPIC, TBX21, APCDD1, DDHD1,
H1-2, SLC26A2, SDHAF3, SLC6A8, LMX1A, MYL4, FGF5, CPNE4, LMO4, CHST8, RGS16, TGFBI, ADIPOQ, H2BW2, FLRT2, CARD11, FXYD4, NPY, CCL3, MAFB, CHGA, ANXA2, ELAVL3, NFAM1, SCAMP1,
TMEFF2, DDR2, DAZL, CYP2R1, PDE10A, PLEKHS1, SUSD3, KCNE2, VCAM1, TCHH, ARG2, SLC27A2, PIGT, CHST7, CALCA, BARX1, CRTAC1, ITPR2, VSTM5, SMPD3, CHST1, SNX5, ABRA, SELENOP, NETO2,
APOBEC2, CITED4, EEF1D, NGFR, CTSH, THY1, FOXA2, DCN, IFNG, POU3F1, TMC5, UNC93A, RAB3B, SFTPD, ABHD3, FXYD5, PRG1, HOXA11, LRRN1, DNAJB9, CTR9, MYLIP, SMOC2, TPO, MARVELD1,
ATF2, SPACA1, RYR3, BHMT2, GTF2B, RXRG, FOXD1, MYO5B, ALOX15, DNASE1, BFSP2, MCM8, DMGDH, TRMT9B, FTHL17, CPM, GALNT10, PPP1R3D, ZPBP2, CEACAM19, ZNF217, SRD5A2, ID3, PLCL1, FOXO6,
CITED1, NINJ2, RARRES1, INPP4B, STK35, UGT1A6, ADAMTS1, ROBO3, CFAP206, SQOR, ADAMTS8, FCGR2A, PGLYRP1, HMGN3, SLC23A3, GSTA2, CCDC70, AP1S2, SPARC, ARX, UPB1, GRM5, LAPTM5, LRRN2, DNAJB6,
CFH, IGF2, RIPK3, SULT1E1, PLAC8, BIN1, SLC6A13, NMNAT3, DEMA1, HAL, DLL1, TMED3, AASS, ADAMTS15, CALB1, FSTL5, UHRF2, ASPA, CERS4, ASGR2, H2BC4, CTSC, BICC1, KRTAP5-1, CASP4,
SPZ1, TMEM41B, GLRX, SPTY2D1, RND1, STRA8, PCDH17, GPD1, AQP3, CCPG1, NHERF1, PRKCH, RIC3, ID2, SPA17, DIO3, DMRT2, SDK1, ADH7, CALML5, NRP1, GATA2, KIAA0408, CEBPA, SH3KBP1,
NTS, HSBP1, TMPRSS11D, TDRD9, ROPN1L, C1orf116, RBMY1A1, ASB12, DST, ADGRL3, EVX1, EPOP, RASGEF1B, CUL5, PCDH8, PTPRB, MSX2, FGF1, SLC6A12, TESC, PTS, COL5A3, RFXAP, HDC, SEPTIN4,
GABARAPL2, DPM1, PGM5, PDZRN3, NPTX2, POU4F3, ROBO4, ARHGEF9, LHX6, PHACTR1, REXO1, POPDC3, IL1R2, WT1, ERO1B, LGALS4, OR2G6, NAALAD2, RIT2, PAX1, RAPH1, TLE6, DPF3, FBP1, EAF2,
TSEN2, TCIM, TRAM1L1, MARCHF1, NAT2, RGS2, GCLC, SLC1A1, FBXO15, CFAP45, ZCCHC12, ANXA10, DYNC1I1, CD163, MGAT4C, TNNT2, KLK1, LMBR1L, PEMT, THSD1, POU3F3, ECHDC3, TIMP3, TUFT1, MARCHF3,
MLF1, ASCC3, LOC100505767, ZIC1, TREM2, FBXO33, RIGI, TACR3, MYO18B, SYCE1, TBC1D12, EFHD1, PTPRZ1, ZNF560, COLGALT2, THEM4, STOM, PORCN, GREM1, MSLN, TERC, DDIT4L, OR10A5, MYH4, GRP,
ERG, UOX, B3GALT5, MGLL, SPESP1, HS3ST1, GLRX2, ARL13B, NELFA, SOX9, EIF1AX, LHFPL6, LOC728392, ADAMTS5, NKRF, HOXB2, PCSK5, FRZB, PLA2G4E, H4C9, MUC4, MAGEL2, RASL11B, IGFBP7, ZNF451,
HOXD13, OAS3, EDN2, STOX1, CD96, SDC2, SHF, LTB, CLCA3P, NAT8B, GATD3, PDZD2, SLC25A31, USP48, EBF1, ANKRD22, DNAH12, DCC, QPCT, KRTAP5-4, MGST2, CLDN5, DUSP10, LEF1, VAX2,
DMKN, HOXA13, PDGFRL, DGAT2, SYCP1, HSPB3, ZNF761, DHH, PRNP, SNAI1, PITX1, TUSC1, C3, PGCKA1, SLC35F1, A2M, TGM3, LHX5, COL1A1, SOX17, ECM2, MEOX2, ANTXR1, CFAP52, PSAP,
ZNF516, RHBDL2, KCNA1, TAX1BP3, MMD2, LRRK2, KCTD12, LHX9, PLCB1, CPB2, GUCA1A, ZSWIM6, PMAIP1, CDH4, CHRM3, TSPAN18, IQCF5, ST8SIA4, OR1E2, ID4, ADCY2, KSR1, OAZ2, ALDH1A2
